Relations of Homo sapiens TPRG1L in curated interaction databases, through Pathway Commons

TPRG1L interacts with ANKRD40 (BioGRID) [PMID 33961781]; CCT2 (BioGRID) [PMID 33961781]; INS (BioGRID) [PMID 32457219]; MLH1 (IntAct) [PMID 20706999].